# arylsulfatase activity

Organism: Gallus gallus
Source: Gene Ontology annotations
Aspect: molecular function
Evidence codes: IBA biological aspect of ancestor; IEA electronic annotation; ISS sequence or structural similarity

Catalysis of the reaction: a phenol sulfate + H2O = a phenol + sulfate.

Genes annotated directly (7):
- SULF1 (sulfatase 1): enables, IEA
- SULF2 (sulfatase 2): enables, IEA
- STS (steroid sulfatase): enables, IBA
- ARSK (arylsulfatase family member K): enables, IEA; IBA; ISS
- ARSA (arylsulfatase A): enables, IBA
- ARSD (arylsulfatase D): enables, IBA
- ARSG (arylsulfatase G): enables, IEA; IBA

Identifier: GO:0004065
Synonyms: arylsulphatase activity
Parent terms: is a sulfuric ester hydrolase activity
